Gene list: rgs12
Organism: Homo sapiens
Source: Harmonizome dataset GeneRIF Biological Term Annotations
Set type: biological term
Association: gene-biological term associations from literature-supported statements describing functions of genes
Measurement: association by literature curation
regulator of G-protein signaling 12. This gene encodes a member of the 'regulator of G protein signaling' (RGS) gene family. The encoded protein may function as a guanosine triphosphatase (GTPase)-activating protein as well as a transcriptional repressor. This protein may play a role in tumorigenesis. Multiple transcript variants encoding distinct isoforms have been identified for this gene. Other alternative splice variants have been described but their biological nature has not been determined. [provided by RefSeq, Jul 2008] (NCBI Entrez Gene Database, 6002)

Genes (2):
- RGS12 (regulator of G protein signaling 12)
- TNFSF11 (TNF superfamily member 11)
